release of sequestered calcium ion into cytosol
Sus scrofa, Gene Ontology annotations

The process in which calcium ions sequestered in the endoplasmic reticulum, Golgi apparatus or mitochondria are released into the cytosolic compartment.

Identifier: GO:0051209
Synonyms: cytosolic release of sequestered calcium ion (Ca2+); cytosolic release of stored calcium ion (Ca2+); release of stored calcium ion (Ca2+) into cytosol
Parent terms: is a calcium ion transmembrane import into cytosol
Child terms with annotated genes: calcium export from the mitochondrion (3); release of sequestered calcium ion into cytosol by endoplasmic reticulum (8)
Aspect: biological process
Evidence codes: IBA biological aspect of ancestor; IEA electronic annotation; ISS sequence or structural similarity

Genes annotated directly (2):
- ERO1A (endoplasmic reticulum oxidoreductase 1 alpha): involved in, IEA; ISS
- F2R (coagulation factor II thrombin receptor): involved in, ISS

Genes annotated directly: involved in, IBA (8):
- IBTK (inhibitor of Bruton tyrosine kinase)
- PLCB2 (phospholipase C beta 2)
- PLCB3 (phospholipase C beta 3)
- PLCE1 (phospholipase C epsilon 1)
- PLCH1 (phospholipase C eta 1)
- PLCH2 (phospholipase C eta 2)
- PLCL1 (phospholipase C like 1 (inactive))
- PLCL2 (phospholipase C like 2)

Genes annotated directly: involved in, IBA; IEA (9):
- HTR2A (5-hydroxytryptamine receptor 2A)
- HTR2B (5-hydroxytryptamine receptor 2B)
- HTR2C (5-hydroxytryptamine receptor 2C)
- ITPR1 (inositol 1,4,5-trisphosphate receptor type 1)
- ITPR3 (inositol 1,4,5-trisphosphate receptor type 3)
- PLCG1 (phospholipase C gamma 1)
- PLCG2 (phospholipase C gamma 2)
- RYR1 (ryanodine receptor 1)
- TRPM2 (transient receptor potential cation channel subfamily M member 2)

Genes annotated directly: involved in, IEA (12):
- PTPRC (protein tyrosine phosphatase receptor type C)
- CACNA1S (calcium voltage-gated channel subunit alpha1 S)
- CCL19 (C-C motif chemokine ligand 19)
- CHERP (calcium homeostasis endoplasmic reticulum protein)
- ITPR2 (inositol 1,4,5-trisphosphate receptor type 2)
- GP9 (glycoprotein IX platelet)
- TPCN2 (two pore segment channel 2)
- LCK (LCK proto-oncogene, Src family tyrosine kinase)
- RYR2 (ryanodine receptor 2)
- PKD2 (polycystin 2, transient receptor potential cation channel)
- GP5 (glycoprotein V platelet)
- GP1BB (glycoprotein Ib platelet subunit beta)

Further genes annotated to more specific terms (8):
CCL3L1 GHITM LETM1 RYR3 SLC8B1 TMEM38A TMEM38B TRDN
